Organism: Rattus norvegicus
Source: miEAA, GO Annotations indirect mature

microRNAs (1):
rno-miR-1-3p

microRNA set: retina homeostasis (GO:0001895)
